Organism: Caenorhabditis elegans
Source: WormEnrichr library Coexpression Predicted GO Molecular Function 2018
Set type: genes predicted for the term from their co-expression with genes already linked to it

Genes (199):
abt-1, abt-5, acdh-8, acl-13, anp-1, ant-1.3, ant-1.4, B0207.7, B0218.5, B0524.2, ben-1, best-11, best-12, best-25, best-26, best-6, C03C10.2, C05C12.1, C06A8.6, C08F8.6, C09B9.85, C09D4.3, C10G11.8, C14A4.13, C14C10.1,
C18H7.4, C25A8.5, C26E6.1, C27A7.5, C27D6.11, C27D8.1, C28A5.6, C33F10.12, C34B2.3, C35E7.10, C49C8.1, C50F4.10, C50H2.7, C52E4.7, C55B7.10, C55C3.4, C55C3.8, C56A3.8, C56G2.5, catp-4, cbs-2, cdc-25.4, clp-3, clp-6, cpb-1,
cpb-2, cul-3, cyn-2, cysl-4, D2024.1, D2045.5, dhhc-12, elo-7, elo-8, F21F3.2, F22B3.8, F23C8.7, F23C8.8, F25F2.1, F26A1.3, F26A1.4, F26E4.5, F32B4.2, F33D11.7, F35C11.3, F36H12.9, F37A4.5, F38E1.3, F41G3.5, F53A2.11,
F53C3.1, F57B9.8, F59A3.8, F59A6.4, fer-1, fog-3, frk-1, fut-5, glct-6, glna-3, gskl-2, H05L14.1, hasp-2, hecw-1, his-70, hpo-29, hsp-4, htas-1, K06H7.8, K07A3.3, K09B11.5, K09E4.1, K11C4.1, kin-14, kin-21,
kin-24, kin-26, kin-35, kin-5, klp-17, kmo-2, M05D6.1, M7.7, marc-1, marc-2, mctp-1, mib-1, mps-3, nape-2, nkb-2, nte-2, obr-2, paf-1, pck-3, R05H5.4, R06F6.8, R10D12.10, R11E3.1, R13H9.6, rnh-1.1,
scrm-5, scrm-6, scrm-7, scrm-8, sec-23, spe-10, spe-21, spe-4, spe-41, spe-44, spe-55, spe-6, spe-8, ssp-19, sulp-6, T05A7.6, T05C12.1, T05F1.8, T06C10.3, T09B4.7, T11F8.4, T15B12.2, T19D12.5, T21G5.1, T25B9.4,
T25B9.5, tag-191, tag-314, tag-329, tag-344, tat-3, ttbk-2.1, ttbk-2.2, ttbk-8.1, ttbk-8.2, twk-37, ubc-24, uggt-2, W01B6.5, W02B12.12, W03A5.1, W03G9.5, W06F12.3, wht-4, wht-5, wht-6, wht-8, Y106G6D.4, Y106G6E.1, Y116A8C.24,
Y38H8A.4, Y39G8C.2, Y43C5B.2, Y44A6D.5, Y47G6A.13, Y52D5A.2, Y65B4A.9, Y69E1A.3, Y69F12A.1, Y71F9AL.2, Y71G12B.27, Y73B6A.1, Y92H12A.2, ZC581.2, ZC581.7, ZK177.2, ZK354.2, ZK354.6, ZK507.1, ZK507.3, ZK622.1, ZK666.8, ZK945.8, ZK970.8

Gene set: sterol transporter activity (GO:0015248)
